regulation of protein localization to synapse
Macaca mulatta, Gene Ontology annotations

Any process that modulates the frequency, rate or extent of protein localization to synapse.

Identifier: GO:1902473
Synonyms: regulation of protein localisation to synapse
Parent terms: is a regulation of protein localization
Regulates: regulates protein localization to synapse
Child terms with annotated genes: regulation of neurotransmitter receptor localization to postsynaptic specialization membrane (18); regulation of neurotransmitter receptor transport, endosome to postsynaptic membrane (2)
Aspect: biological process
Evidence codes: IEA electronic annotation

Genes annotated directly (2):
- ABHD17B (abhydrolase domain containing 17B, depalmitoylase): involved in, IEA
- DLG1 (discs large MAGUK scaffold protein 1): involved in, IEA

Further genes annotated to more specific terms (20):
ARHGAP44, GABARAP, DAG1, MAGI3, RAP1A, GRIPAP1, HRAS, VPS26B, ADAM10, NETO1, IQSEC2, OGT, MAGI2, GPC6, NBEA, TMEM108, MAGI1, GPC4, TRAF6, NETO2
